BAP1 (Homo sapiens): relations recorded in MSigDB transcription factor motif sets

BAP1 has its expression controlled by E4F1; MAX; MYB; MYC; REPIN1; TFAP4; TFCP2.